Organism: Danio rerio
Source: Alliance of Genome Resources disease annotations
Evidence codes: IEA electronic annotation

Associated genes (1):
- dync1h1 (dynein, cytoplasmic 1, heavy chain 1): implicated via orthology, IEA based on DYNC1H1 (Hsa)

Disease: complex cortical dysplasia with other brain malformations 13
A complex cortical dysplasia with other brain malformations characterized by global developmental delay with impaired intellectual development that has material basis in heterozygous mutation in the DYNC1H1 gene on chromosome 14q32.31.
Identifier: DOID:0070043
Synonyms: autosomal dominant intellectual developmental disorder 13; autosomal dominant mental retardation 13; autosomal dominant mental retardation 13, with neuronal migration defects; autosomal dominant mental retardation with neuronal migration defects; autosomal dominant non-syndromic intellectual disability 13; CDCBM13
Parent terms: is a autosomal dominant disease; is a complex cortical dysplasia with other brain malformations
